ZNF730 (zinc finger protein 730)
Homo sapiens, ChEA3 tissue library, prostate

Content: genes co-expressed with the factor in samples of this tissue

Co-expressed genes (300):
BROX, SVIP, CSMD1, ZNF676, ZNF92, NUDT21, ZNF736, DSEL, ZFP1, FBXL17, ADGRG6, SLITRK3, UHMK1, NCAM2, ZNF107, VTA1, NETO1, ELOVL6, ATP6V1A, AIDA, ELMOD2, MANEA, PCDHB2, NUCKS1, FBXO28,
ZBTB41, WDR72, MMUT, UBFD1, ZNF726, THNSL1, MMP16, FOXF2, JPT2, PMS2, LUZP2, ZNF728, STRBP, ZNF138, HDAC2, FECH, TRAM1L1, RABL3, RPAP3, PRKAA1, CYP51A1, BARD1, FIGNL1, CMTM4, TRUB1,
DCAF12, EIF4B, ZNF749, NTS, RPL6, RP11-285M22.2, GDF1, ADNP2, FRG1GP, ZNF770, SLAIN1, EPRS1, CSPG5, WDR88, DDX6, ATP1B1, GULP1, ZNF678, ZNF569, POT1, CPNE3, SEPTIN3, RP11-288G3.4, ERI2, NLN,
KBTBD7, OXCT1, PIGN, ZNF680, RBBP9, TCAIM, ARPP19, ZNF607, ST7, MRPS35, SLC30A9, ZNF595, SMU1, EPHA6, NUP133, PPP3CA, GTPBP10, CBX5, PEX19, PARP1, ZNF883, PCDHB8, ZNF256, MYO6, SCD,
LARS2, ZNF723, AP1AR, RPS2, MTRNR2L3, PAICS, CD164, GFM1, RAB19, CNOT7, KBTBD3, ZNF729, ZNF420, RP11-1217F2.22, HNRNPA1, DHFR, ZNF260, SET, DHX9, MIER3, PANK3, TSPYL1, PNPO, CAND1, DARS2,
XPO7, ZNF582, PABPC5, WDR82, MLLT10P1, ATXN7L3B, FANCD2, MRPS27, NEMP1, NARS1, CEP20, CERS1, UFL1, FANCF, ARHGAP19, RMND5A, PPAT, MLEC, BBS10, NIPSNAP1, SELENOI, OCLN, HNRNPA1P16, TIMELESS, TSNAX,
FAM111B, FRG1DP, CCNG1, ST13, CCT8, PRMT9, BNIP3P30, DIRAS1, CAPRIN1, PLGRKT, HACD3, NAA50, POGK, ZFP37, RP11-350J20.9, RTL6, IARS2, ZBTB6, ZNF24, ZNF253, HNRNPK, NUF2, BAG4, TMPO, KRAS,
XRCC6, LYPD8, GTF3C6, ATMIN, FOLH1, C16orf96, TSLIG3B, GTF2E1, ZNF658B, RHNO1, RP11-561N12.2, EXOC3L1, RP11-566K19.11, H3-3A, CS, CLCN3, GTF2A1, PCDHB5, DTL, CENPU, SRP9, ZNF367, THAP5, ZNF778, GRSF1,
EIF2AK1, CTD-2331H12.8, CFAP263, KCNN2, CEP97, ZNF849P, MACIR, FIG4, MME, RBM8A, CPSF2, FRG1JP, UBE2K, SMIM10L1, TMEM33, TDP1, HMGCR, GPRASP2, EFHC2, NUP54, TIPRL, ZNF664, ARL6IP1, HTR2C, IFT74,
ZNF98, DCLRE1A, C6orf120, ABHD10, FAM218A, GUSBP9, C18orf54, CAAP1, CHP1, ZNF772, HMGN1, TRMT10C, RP11-313J2.1, ZNF887P, GLYATL1, SSX2IP, TOMM20, GHITM, RTN3, CCT2, ESCO2, EXOC5, KRR1, ZNF146, RP11-195E2.1,
RAD51AP1, SESN1, SUCLG2, CCNE2, ZIK1, RP11-589F5.4, CCDC77, PCYOX1L, CENPH, MATR3, MTFR1, TPTE, LHX2, NEK2, PDHX, ZNF492, HSD3B7, VPS35, ZNF679, CNOT1, RMI1, CARNMT1, ACTR8, PMPCB, KCTD20,
EARS2, AC004381.6, YEATS4, RBM15B, RIMOC1, PXMP2, CACYBP, DSC2, NAP1L1, LIN9, SSX2B, MLH1, AHCTF1, SUPT16H, PHF6, ALG10, MAPK1, SUZ12, PEBP1, KLHL11, PPIA, OR8A1, PPP1CC, RRM2B, CBX3P2
